Organism: Mus musculus
Source: Alliance of Genome Resources disease annotations
Evidence codes: IEA electronic annotation

Associated genes (1):
- Il13 (interleukin 13): implicated via orthology, IEA based on IL13 (Hsa)

Disease: milk allergy
A food allergy that results in adverse immune reaction to one or more of the proteins in cow's milk and/or the milk of other animals, which are normally harmless to the non-allergic individual.
Identifier: DOID:4376
Synonyms: milk allergic reaction; milk allergies; Milk Hypersensitivities; milk hypersensitivity
Parent terms: is a food allergy
